Organism: Mus musculus
Source: MSigDB 2026.2.Mm, Mammalian Phenotype Ontology

Members (31):
- Gstz1 (glutathione transferase zeta 1 (maleylacetoacetate isomerase))
- Umod (uromodulin)
- Bcr (BCR activator of RhoGEF and GTPase)
- Kl (klotho)
- C3 (complement component 3)
- Sall1 (spalt like transcription factor 1)
- Mocos (molybdenum cofactor sulfurase)
- Sptb (spectrin beta, erythrocytic)
- Tgfb1 (transforming growth factor, beta 1)
- Tusc2 (tumor suppressor 2, mitochondrial calcium regulator)
- Itgb3 (integrin beta 3)
- Stk24 (serine/threonine kinase 24)
- Cdh6 (cadherin 6)
- Clec2h (C-type lectin domain family 2, member h)
- Tlr4 (toll-like receptor 4)
- Crim1 (cysteine rich transmembrane BMP regulator 1)
- Rrm2b (ribonucleotide reductase M2 B (TP53 inducible))
- Uox (urate oxidase)
- Dnase1 (deoxyribonuclease I)
- Aprt (adenine phosphoribosyl transferase)
- Smad3 (SMAD family member 3)
- Nos3 (nitric oxide synthase 3, endothelial cell)
- Hells (helicase, lymphoid specific)
- Spp1 (secreted phosphoprotein 1)
- Ptgis (prostaglandin I2 (prostacyclin) synthase)
- Trex1 (three prime repair exonuclease 1)
- Hmox1 (heme oxygenase 1)
- Pkhd1 (polycystic kidney and hepatic disease 1)
- Cdk10 (cyclin dependent kinase 10)
- Slc7a9 (solute carrier family 7 (cationic amino acid transporter, y+ system), member 9)
- Spta1 (spectrin alpha, erythrocytic 1)

Set: MP_RENAL_NECROSIS
morphological changes resulting from pathological death of renal tissue; usually due to irreversible damage
Exact source: MP:0003946
